Organism: Rattus norvegicus
Source: Gene Ontology annotations
Aspect: molecular function
Evidence codes: IBA biological aspect of ancestor; IEA electronic annotation; IMP mutant phenotype; IPI physical interaction; ISO sequence orthology

Genes annotated directly (5):
- S100b (S100 calcium binding protein B): enables, IPI with Ager PMID:19910580; IBA; IEA; ISO
- Fpr2: enables, IPI with Ager PMID:23164356
- Hmgb1 (high mobility group box 1): enables, IMP PMID:15644117; IPI with Ager PMID:22740883; IPI with UniProtKB:Q63495 PMID:7592757
- Fpr1: enables, IPI with Ager PMID:23164356
- S100a4 (S100 calcium-binding protein A4): enables, IBA; IEA; ISO

Genes annotated directly: enables, ISO (5):
- Hmgb2 (high mobility group box 2)
- S100a13 (S100 calcium binding protein A13)
- Hmgb2l1 (high mobility group box 2-like 1)
- App (amyloid beta precursor protein)
- Hmgb2l2 (high mobility group box 2 like 2)

GO term: RAGE receptor binding
Binding to a RAGE receptor, the receptor for advanced glycation end-products.
Identifier: GO:0050786
Synonyms: advanced glycation end-product receptor binding
Parent terms: is a signaling receptor binding
